Gene set: MP:0005011 increased eosinophil cell number
Species: Mus musculus
Database: Enrichr library MGI Mammalian Phenotype 2017
Set type: genes associated with a phenotype

Genes (58):
- Abcb1b (ATP-binding cassette, sub-family B member 1B)
- Abcg1 (ATP binding cassette subfamily G member 1)
- Acer1 (alkaline ceramidase 1)
- Asah1 (N-acylsphingosine amidohydrolase 1)
- Atp11a (ATPase, class VI, type 11A)
- Atp7b (ATPase, copper transporting, beta polypeptide)
- Bach2 (BTB and CNC homology, basic leucine zipper transcription factor 2)
- Bcl6 (B cell leukemia/lymphoma 6)
- Bmal1 (basic helix-loop-helix ARNT like 1)
- C8ORF4
- Ccr2 (C-C motif chemokine receptor 2)
- Ccr3 (C-C motif chemokine receptor 3)
- Cish (cytokine inducible SH2-containing protein)
- Clpp (caseinolytic mitochondrial matrix peptidase proteolytic subunit)
- Col17a1 (collagen, type XVII, alpha 1)
- Csnk1g3 (casein kinase 1, gamma 3)
- Ctse (cathepsin E)
- Dlg3 (discs large MAGUK scaffold protein 3)
- Duoxa2 (dual oxidase maturation factor 2)
- Foxn1 (forkhead box N1)
- Foxp3 (forkhead box P3)
- Fut4 (fucosyltransferase 4)
- Fzd9 (frizzled class receptor 9)
- Gnai2 (G protein subunit alpha i2)
- Hck (Hck proto-oncogene, Src family tyrosine kinase)
- Hpse (heparanase)
- Icam1 (intercellular adhesion molecule 1)
- Il13 (interleukin 13)
- Il13ra1 (interleukin 13 receptor, alpha 1)
- Il17b (interleukin 17B)
- Il1rl1 (interleukin 1 receptor-like 1)
- Il4 (interleukin 4)
- Il4ra (interleukin 4 receptor, alpha)
- Il5 (interleukin 5)
- Itgal (integrin alpha L)
- Itgam (integrin alpha M)
- Itgb2 (integrin beta 2)
- Kras (Kras proto-oncogene, GTPase)
- Lat (linker for activation of T cells)
- Lgals3 (lectin, galactose binding, soluble 3)
- Lif (leukemia inhibitory factor)
- Lta (lymphotoxin A)
- Map3k14 (mitogen-activated protein kinase kinase kinase 14)
- Mmp9 (matrix metallopeptidase 9)
- Pik3cg (phosphatidylinositol-4,5-bisphosphate 3-kinase catalytic subunit gamma)
- Prkdc (protein kinase, DNA activated, catalytic polypeptide)
- Ptgdr2 (prostaglandin D2 receptor 2)
- Rag1 (recombination activating 1)
- Rel (Rel proto-oncogene, NFKB subunit)
- Relb (Relb proto-oncogene, NFKB subunit)
- Selp (selectin, platelet)
- Sharpin (SHANK-associated RH domain interacting protein)
- Slc35c1 (solute carrier family 35, member C1)
- Spred1 (sprouty protein with EVH-1 domain 1, related sequence)
- Thbs1 (thrombospondin 1)
- Timd2 (T cell immunoglobulin and mucin domain containing 2)
- Trem1 (triggering receptor expressed on myeloid cells 1)
- Zfp35 (zinc finger protein 35)
